Organism: Homo sapiens
Source: CellMarker 2.0
Tissue: Brain
Condition: Melanoma

Marker genes (1):
- C1QC (complement C1q C chain): experiment (PMID 33433612)

Cell type: Macrophage, Brain, Melanoma
Cell Ontology: CL:0000235
Papers: Invasive growth associated with cold-inducible RNA-binding protein expression drives recurrence of surgically resected brain metastases. Neuro-oncology 2021 (PMID 33433612)
